Organism: Mus musculus
Source: Rat Genome Database disease ontology annotations
Evidence codes: IAGP association of genotype and phenotype; ISO sequence orthology

Genes annotated directly (1):
- Ppib (peptidylprolyl isomerase B): IAGP from MouseDO; ISO from CTD; ISO from OMIM; 1 more

Disease: osteogenesis imperfecta type 9
An osteogenesis imperfecta that has material basis in mutation in the PPIB gene on chromosome 15q22.
Identifier: DOID:0110349
Synonyms: OI9; OI, Type IX; Osteogenesis Imperfecta, Sillence Type II-III, Without Abnormality of Type I Collagen; osteogenesis imperfecta type IX; PPIB-RELATED CONDITION
Parent terms: is a autosomal recessive disease; is a osteogenesis imperfecta
